Organism: Caenorhabditis elegans
Source: ChIP-Atlas target genes
Method: ChIP-seq peaks within 1 kb of the transcription start site, averaged over public experiments; at most 1,000 genes are listed

Genes ranked by mean peak score (1000):
eelo-2, ppfr-2, D2092.10, sec-61.G, F32D8.7, F32D8.13, set-21, rpl-7A, npp-19, hyls-1, hpo-9, sec-12, K02B12.2, vps-22, C27F2.9, tra-3, dld-1, nspg-9, mes-2, dbt-1, T10E9.8, T10E9.2, ego-2, Y53H1C.3, Y41E3.1,
ttc-37, T26E3.4, isy-1, rpl-35, ZK418.5, H14E04.2, Y53C12A.6, wht-3, har-1, fipr-17, Y48A6B.3, F48A11.4, W04B5.5, W04B5.3, smu-1, elb-1, Y41C4A.9, Y41C4A.11, pqn-80, daf-15, tasp-1, rnf-113, M70.5, K01G5.10, prx-19,
rbg-2, T22C1.12, pig-1, pola-1, Y47D3A.1, mcm-2, sri-5, rsr-1, nssp-45, let-858, ttc-7, ddp-1, eif-3.C, Y39B6A.43, pafo-1, C55A6.7, C55A6.11, ppm-1.D, Y54F10BM.13, cmtr-2, cdc-48.1, C06A1.6, tba-2, C47B2.2, taf-6.2,
Y37E11AL.3, Y53F4B.9, Y53F4B.11, ZK829.7, phb-2, npp-22, kle-2, C29E4.12, sti-1, pash-1, tomm-20, E01B7.2, C06H5.8, isw-1, rbd-1, T23F6.3, knl-2, F59A6.11, spot-1, B0361.11, knl-1, C02F5.2, C02F5.10, F40E3.3, mrpl-47,
klp-18, cogc-2, lep-2, Y53C12A.3, cyn-10, rde-2, pfd-6, efl-1, fbxa-90, rcat-1, vps-28, smg-8, fan-1, imb-3, Y55F3BR.1, F28C1.1, C54D10.10, ric-19, pmlr-1, C32E8.4, rif-1.1, F11E6.10, hrpu-2, sld-2, larp-5,
rsl-24D1, slr-2, Y59A8B.12, utp-20, hcp-1, zhit-1, F02E9.3, F02E9.1, mys-1, VC5.2, rab-18, par-2, kbp-4, Y32H12A.8, W03A5.2, C03H5.5, C03H5.3, rpl-3, rom-4, smr-1, F13H8.2, nep-26, mdt-22, gcn-2, clpp-1,
Y81G3A.1, W09C5.12, coh-3, bmk-1, ufd-3, C05C10.5, tag-281, tag-280, Y71H2AM.3, Y17G7B.18, rft-2, srr-10, clic-1, fbxl-2, gcn-1, pfd-5, pdhk-2, exos-9, Y59C2A.2, C33C12.10, stip-1, C07E3.9, ZK795.3, ZK795.2, rme-8,
eef-2, clsp-1, cav-2, micu-3, mcm-4, Y39G10AR.32, Y66D12A.10, phm-2, supr-1, dnj-28, spas-1, ska-3, rps-12, wrt-5, pcn-1, eas-1, nol-6, efr-3, Y51H7C.3, mif-3, F13G3.10, tbck-1, fbxb-88, rps-15A, polh-1,
F53A3.7, pfs-2, agl-1, H35B03.2, haf-3, F57A10.2, plk-1, vig-1, sut-6, B0511.19, exos-2, gex-3, dnsn-1, C24H12.4, F40F8.11, kbp-1, cra-1, K04C2.8, F56A8.3, slc-25A32, gei-14, rsp-4, ndx-6, lam-1, W03F8.4,
F38A1.8, C45G9.2, C45G9.11, pri-2, W02D9.2, cgh-1, C07H6.9, sap-140, spg-7, penr-1, mrps-16, ilcr-2, W02H5.2, W02H5.19, W02H5.11, F53H1.4, ddx-46, F01F1.3, F01F1.15, F01F1.11, rec-1, pif-1, emb-5, acy-1, Y94H6A.3,
suds-3, rmh-2, nbet-1, Y59E9AL.36, zip-4, nol-58, pole-1, pptr-2, wdr-46, tim-1, Y75B8A.23, rcor-1, vha-16, npp-23, abcf-2, T27E9.2, div-1, cor-1, tost-1, arx-6, rpt-1, T26C5.3, sup-35, Y48A6C.4, T10B5.3,
T26E3.5, let-391, pqn-16, srpa-68, srh-16, cox-5A, kin-19, npp-5, F07A11.4, lsm-5, Y75B8A.7, lrpr-1, C06A1.7, madf-8, gsr-1, lin-36, top-2, npp-3, lem-4, Y55F3BR.11, snr-6, Y49E10.16, mrt-2, sars-2, W03B1.9,
prcc-1, C39E9.12, rpn-11, K07D4.2, san-1, ZC328.5, dnj-9, rnf-1, ints-1, plp-1, F45E4.6, gtbp-1, glt-3, K08F4.3, citk-1, syf-3, fcd-2, set-18, exos-1, H05C05.2, teg-1, mcm-10, rmif-2, Y104H12D.2, rpb-11,
W01G7.4, cdt-1, eef-1G, ctf-4, smc-4, pph-4.2, F35G12.7, lpd-3, unc-45, slc-36.4, hel-1, C26D10.4, szy-20, C18E9.5, C26H9A.3, mcm-7, hpo-18, figl-1, wdr-12, mff-2, rsa-2, gap-3, rha-2, dhhc-4, ZK757.1,
iff-1, F13A7.14, gmn-1, Y75B8A.19, Y75B8A.18, sas-5, piit-1, pqn-21, cye-1, ubc-7, K07B1.7, mel-32, sas-4, F10E9.11, F10E9.10, unc-61, Y54G11A.2, abhd-11.2, nsph-1.2, acl-2, sna-2, T13F2.6, mdh-2, F20H11.4, unc-59,
W09C5.1, sop-3, rpb-8, rars-1, Y73B3A.4, ubc-18, R01H2.8, trm-2A, fmo-5, misc-1, B0432.10, nra-2, lin-53, sod-1, rfc-1, pmp-3, rfc-4, eef-1A.1, orc-3, F54E7.9, ahcy-1, rpl-5, col-38, mai-2, ptpn-22,
mrpl-44, mccc-2, C49A9.10, vars-1, mrpl-55, lem-3, K07A1.17, rnr-1, mdf-1, snrp-3, F36A2.7, F26G1.1, chmp-7, mrpl-28, eif-3.B, cyn-1, ndua-5, rga-4, ppm-1.A, nefr-1, sep-1, orc-1, dhs-11, spin-4, rsp-3,
trpp-10, Y71G12A.4, metr-1, mec-6, enee-1, spdl-1, snpc-1.1, npp-12, T23H2.3, rpl-12, lin-54, rpl-22, ify-1, sas-6, Y45F10D.7, mcm-3, nssp-71, hpr-17, F32A11.1, hex-3, fbxb-85, tmie-1, pas-5, cyb-3, T06E6.1,
set-17, T21B10.4, F57C9.4, rpl-41.2, rpl-41.1, scc-1, rpn-5, mppb-1, icd-2, fem-3, zwl-1, dot-1.1, his-41, spn-4, spe-39, Y47G6A.14, ldp-1, T07F10.3, mesp-1, acdh-13, orc-5, cyb-1, strm-1, cic-1, nduf-11,
mog-3, btb-4, bath-5, cku-80, R07E5.7, let-630, hcp-6, cwc-15, spd-1, Y34D9A.3, sluh-7, idh-1, F22E5.9, F22E5.21, B0546.4, K03H1.7, C55C3.8, chaf-2, Y71G12B.30, atm-1, F56C11.3, snf-6, mtg-1, F44E2.9, F44E2.8,
F59H6.14, hcp-2, atl-1, elo-1, cdl-1, umps-1, mix-1, R06F6.12, vps-33.1, sdz-1, skih-2, F01G4.4, skpt-1, F48E8.8, acl-6, F08F3.8, vps-51, lin-35, ima-2, pdr-1, mdt-29, cyk-4, rcq-5, his-69, pcmd-1,
dhhc-7, mrpl-58, gbas-1, tsfm-1, capg-2, lsy-2, vps-39, haf-6, vps-4, cdgs-1, allo-1, R102.11, air-2, B0207.6, tbb-1, rib-2, C13B4.1, lin-9, C35D10.1, cyn-3, snpc-3.4, spcs-2, mrg-1, F19B6.1, T25G3.3,
dock-11, F22G12.4, F52A8.1, cmt-1, grif-1, Y65A5A.2, mtm-9, C24F3.2, sec-24.1, usip-1, srd-4, cmtr-1, mafr-1, nth-1, mcm-5, rps-19, hsr-9, set-2, F53E10.6, kup-1, pold-1, pie-1, ostb-1, F54D10.5, smc-5,
evl-18, F34D10.3, cct-6, alh-9, cdc-73, cct-5, atf-7, F25F2.1, rpc-1, E03H4.8, C42D4.18, brc-1, tiar-1, lelo-4, C18A3.10, rpl-37.1, C04A11.2, btf-1, fzy-1, F12A10.8, cpi-2, C30F12.2, patr-1, dna-2, fce-2,
acs-19, F48F5.8, Y46E12BL.2, pri-1, F58A4.6, dpl-1, pir-2, thoc-5, gnrr-1, app-1, ttb-1, act-2, act-1, ctf-8, T22C1.5, pqbp-1.1, C34C12.8, Y87G2A.18, Y87G2A.1, npp-8, F56D2.2, Y62F5A.12, syf-2, K04G7.1, nduf-2.2,
dlc-1, pole-3, F33H2.8, F33H2.3, bub-3, Y54G9A.7, gldr-2, wshc-4, smo-1, K12C11.7, cdk-2, stc-1, F54C9.3, ndc-80, col-2, spsb-1, Y62E10A.3, lig-1, C29A12.1, zig-11, eef-1B.2, set-16, drr-2, nasp-2, usp-46,
rpa-2, ceh-92, Y66D12A.6, pygl-1, aipl-1, icp-1, Y39G10AR.9, Y45G12C.16, C13B7.6, wwp-1, lpd-6, dscc-1, aars-2, tyms-1, tag-77, mes-6, cks-1, C09G4.4, hira-1, C37A5.7, spd-5, npp-6, marb-1, F35G2.3, D2005.4,
D2005.3, sys-1, npp-9, golg-4, F59A2.5, K08D10.11, ect-2, romo-1, C50B6.3, gly-9, dph-2, C09G5.7, simr-1, C06A5.3, cdc-7, sel-9, W02D7.6, lin-61, bub-1, K02F3.2, ncbp-2, F26A3.1, R02F2.7, R02F2.4, tipn-1,
exo-1, fbxc-23, csc-1, prp-19, emb-1, K10D2.5, snr-2, W08E3.4, wdr-60, C27F2.7, C27F2.10, hrpa-1, F26G1.15, spop-1, ska-1, Y106G6H.16, dhs-1, swsn-3, dnj-23, T24H10.4, metl-17, F32A7.8, K08F11.1, cogc-6, air-1,
usp28, M04F3.5, mbf-1, W04A8.2, W04A8.1, nse-4, math-1, ccdc-47, bath-24, ani-1, cct-8, Y55F3AR.2, rps-28, Y41D4B.4, Y53F4B.26, nop-1, nono-1, rps-20, ekl-4, rsp-6, C33H5.13, T24B8.7, Y48G1C.8, polk-1, mrpl-2,
gpr-1, Y80D4G.2, rpb-6, dohh-1, aspm-1, lipt-1, Y38E10A.33, Y38E10A.24, F53F8.6, F53F8.5, F37F2.2, mis-12, attf-2, F09G2.2, klp-13, tram-1, tir-1, rgr-1, gpr-2, cash-1, tcab-1, apg-1, sucl-2, grd-6, cpsf-1,
F53F1.3, mrrf-1, zen-4, melo-2, slmp-1, Y73B6BL.22, W09B7.3, F07B7.14, rpl-37A, bop-1, capg-1, crn-1, F23C8.8, Y54G9A.5, thoc-3, spd-2, F32H2.10, trf-2, snr-3, rsp-5, daao-1, Y69A2AR.28, H06I04.3, hrpu-1, mcm-6,
R10E11.9, uba-2, thum-1, K08D8.6, K08D8.1, algn-10, Y38E10A.22, swsn-7, pbs-1, K08D12.3, sfxn-1.5, F36D3.1, F26F4.8, ari-1.4, mek-5, C37A2.8, W08F4.1, rfp-1, R05D3.8, W08F4.10, mfsd-13.1, imb-1, par-5, M117.3, rsa-1,
clec-87, Y8A9A.2, W03H9.2, C07D8.5, C33C12.11, rps-27, picd-1, Y57G11C.8, C56G3.2, zyg-1, slc-36.1, sam-4, klp-19, ddl-1, F59E12.17, hut-1, ciao-2B, tmem-138, pch-2, ruvb-2, T22D1.18, sup-46, nurf-1, npp-18, nstp-5,
kbp-3, K09E3.2, sqv-6, Y50D4C.6, F54D10.4, prp-8, bath-42, wapl-1, htz-1, tag-52, atx-2, ecps-1, Y73B6BL.29, srd-50, Y47H9C.12, cest-5.1, C01B10.9, wdfy-2, pabp-2, marc-3, vps-72, C17E4.11, mog-4, F56D2.3, try-5,
tin-13, DY3.8, smgl-2, Y37E11AM.2, R05G6.5, Y105E8A.14, tbc-3, atx-3, F28F8.9, rskn-2, C54G4.7, cyk-7, pqn-51, K11D12.14, mdf-2, nduv-3, polq-1, him-10, Y42H9AR.4, Y42H9AR.1, nuaf-1, bir-2, Y32B12B.2, Y32B12B.1, men-1,
clec-104, ciao-1, pop-1, hat-1, M03C11.3, AH10.2, F19B10.1, eel-1, ncap-1, Y110A2AR.1, frm-5.2, chaf-1, Y55F3BR.6, F58A4.2, dao-5, spe-47, pid-3, ife-3, B0348.10, adk-1, rtcb-1, nol-10, cec-5, chk-1, Y55F3BL.6,
wrm-1, atg-4.1, gcna-1, eftu-2, mtx-1, dnj-12, Y73F8A.14, nmy-2, T22C1.1, nprt-1, sws-1, col-72, E02H9.3, vdac-1, pigm-1, B0491.6, hcp-4, Y51B9A.5, mlc-5, hip-1, prel-3, mrps-35, ubxn-3, rae-1, cox-10,
mcd-1, clec-9, hcp-3, pcaf-1, mrpl-39, gly-7, cdt-2, T01C3.2, thk-1, rad-51, tfg-1, tdpt-1, nit-1, metl-6, spr-2, Y53F4B.7, tag-342, Y45G5AM.7, nrde-2, atad-3, hpo-8, T15B7.15, ran-1, dkc-1, spig-16,
Y4C6B.7, Y4C6B.1, eif-3.H, C41D11.3, chd-1, usp-39, F39E9.14, nemp-1, magu-1, rpb-12, daf-10, aly-2, fkb-8, cls-3, mdt-8, ung-1, Y56A3A.31, C09E9.1, sqv-4, kbp-5, ndua-13, Y39G8B.2, C53C11.4, C18A3.3, rab-5

Factor: lin-52 (Protein lin-52)
